# ARHGAP35 (Rho GTPase activating protein 35)

Organism: Homo sapiens
Source: ChEA3 tissue library, hematopoietic
Content: genes co-expressed with the factor in samples of this tissue

Co-expressed genes (300):
HNRNPUL1 YBX1 CANX HNRNPUL2-BSCL2 GTF2I HNRNPUL2 ATP2A2 TAF15 ANP32B YWHAG ANP32A NACC1 RP11-457I16.4 ATP1A1 PRRC2A ACTN4 CNOT3 NUCLEOLIN HNRNPA3 SLC7A1 EIF4G1 RP11-19N8.6 OR2G3 RP11-586K12.5 HNRNPA2B1
OR2T6 IGFBP1 PRR12 RP11-210L7.1 RBPMSLP SRCAP KRTAP22-2 SERBP1 RP11-56L13.4 CTRB1 RP11-1081K18.1 CALM3 DYNLL2 GRAMD4P6 LARP1 GANAB MAGEB4 RP5-1193P9.4 APP SCAF1 SEC61A1 SPTBN4 LMNB2 KHSRP THRSP
CSDE1 HDLBP CLPTM1 POLR2A ATXN2L LMNB1 SRRM2 HNRNPK NUCKS1 HNRNPAB NOP9 RP11-513D4.3 ERF MTA1 RP11-537E18.1 SRSF1 RP11-51L5.1 PTBP1 ATN1 CLSTN1 POM121 HCFC1 LRP2 SAFB SENP3
KDM5C HUWE1 EIF4H BLTP2 HNRNPM TPM4 MAZ FBXL19 EEF2 IPO7 LIPH RPL6 UBR4 MTSS2 ACTR2 MTRNR2L8 AP3D1 NFE2L1 HNRNPD KMT2D RAB7A ZBTB12 HSP90B1 PRKDC ARF3
DYNC1H1 TPT1 PTPN11 TGM6 HDGF GNB1 PPP6R1 MAT2A UBTF U2AF2 CHST11 TRIM28 SREBF2 MTA2 ZNF768 RP11-768G7.1 HMGA1 WDR5 NEURL4 PBX2 MROH4P MSN ITGB1 LRP5 PABPC1
FUS FKBP4 ZNF777 RPL22 RANBP3 SCRIB PRPF19 CTD-3092A11.3 NELFB ANKRD52 FASN SRD5A2 ZNF664 MYH9 RACGAP1 KHDRBS1 ILF3 NEBL BAG6 CTD-2542C24.2 TCF20 PPP3R1 ODC1 DOT1L TRAF7
IGLJCOR18 DDX17 EIF4G2 TSR1 MRC2 FAM3C2P GSK3B NOMO1 ZC3H7B MKI67 PKM CAPRIN1 SLC39A7 PDIA3 CNOT12 NDST1 CTC-281F24.5 AC090094.1 TLN1 CLUH MTOR SDF4 WDR82 CCAR2 NCOR2
MAST2 CARM1 TFDP1 PSMD3 SCAF4 CHTF8 MAPKAP1 FAM168B AMMECR1LP1 SBF1 CENPB TUBB DEK GSK3A CNOT1 TOMM20 CIC PCNX3 CHD3 ESYT2 MLEC AP2B1 LAMP1 ZMIZ1 INPPL1
PIEZO1 PRRC2B INTS1 RP11-429O2.1 TAOK2 MARK2 CHD4 CLTC POM121C GATAD2A FBL SCD SH3PXD2B SH3BP5L CCDC106 USP5 ICMT CAPNS1 MGAT4B CALR TMEM250 SMARCC1 PRPF8 SF3A1 RAD23B
MYB TTYH3 TNRC18 TBC1D14 EIF3A GRAMD4P4 WDTC1 NIBAN2 ABL1 UBA1 KLHL11 KLF16 ARHGEF2 LAMC1 TTLL12 SLC39A14 RAI1 SEC16A TRIP12 PRKAR1A NRROS ARCN1 RAB35 KIFC1 ACIN1
EIF5A NSD1 RCC2 TMPPE PACSIN3 RAVER1 THRA USP19 CDH24 SND1 GTF3C1 HNRNPU HNRNPL PLXNA1 NUMA1 PPP1R9B DVL1 WNK1 CBFA2T3 HASPIN ZDHHC8 DAZAP1 SP1 AKT1 FADS2
SLC1A5 ARHGDIA ANKRD63 PTPN23 XPOT YKT6 RP11-958N24.1 CICP16 MTRNR2L1 PHRF1 MMP14 SURF4 VCP ATAD3A FAM120A EIF4A1 FBXW11 LMO2 ATRN LPCAT1 SF3A2 SSRP1 SPINDOC PLGLA MTND6P25
